Artibeus jamaicensis: curated Gene Ontology annotations
Source: UniProt-GOA
Evidence codes: ISS sequence or structural similarity

cytoplasm (cellular component, GO:0005737)
- CRYAA (Alpha-crystallin A chain): located in, ISS

mitochondrial inner membrane (cellular component, GO:0005743)
- MT-CYB (Cytochrome b): located in, ISS
- MT-ND4L (NADH-ubiquinone oxidoreductase chain 4L): located in, ISS

nucleus (cellular component, GO:0005634)
- CRYAA: located in, ISS

proton-transporting ATP synthase complex (cellular component, GO:0045259)
- MT-ATP8 (ATP synthase protein 8): part of, ISS

respiratory chain complex I (cellular component, GO:0045271)
- MT-ND4L: part of, ISS

NADH dehydrogenase (ubiquinone) activity (molecular function, GO:0008137)
- MT-ND4L: enables, ISS
